Organism: Caenorhabditis elegans
Source: Gene Ontology annotations
Aspect: biological process
Evidence codes: IBA biological aspect of ancestor; IEA electronic annotation; IMP mutant phenotype; NAS non-traceable author statement; TAS traceable author statement

Genes annotated directly (6):
- arf-1 (ADP-ribosylation factor 1-like 2): involved in, IMP PMID:10588660; IBA
- copb-2 (putative coatomer subunit beta'): involved in, IMP PMID:10588660; IEA
- copz-1 (putative coatomer subunit zeta): involved in, IMP PMID:10588660; IEA; IBA
- sec-61.G: involved in, TAS PMID:8707849; IEA
- unc-101 (AP-1 complex subunit mu-1-I;MHD domain-containing protein): involved in, NAS PMID:8288128; IEA
- vps-16 (Vacuolar protein sorting-associated protein 16 homolog): involved in, NAS PMID:15843430; IEA

Genes annotated directly: involved in, IEA (47):
- xpo-1 (Exportin-1 C-terminal domain-containing protein;Importin N-terminal domain-containing protein)
- sec-15 (Exocyst complex component 6)
- vps-11 (Vacuolar protein sorting-associated protein 11 homolog)
- uso-1 (Uso1_p115_head domain-containing protein)
- syx-6 (Putative syntaxin 6)
- aps-3 (AP complex mu/sigma subunit domain-containing protein)
- apt-9 (ADP-ribosylation factor-binding protein GGA1)
- aps-2 (AP complex subunit sigma)
- vps-41 (Vacuolar protein sorting-associated protein 41 homolog)
- apb-1 (AP complex subunit beta)
- sec-24.2 (uncharacterized protein)
- apa-2 (AP-2 complex subunit alpha)
- apb-3 (AP-3 complex subunit beta)
- sec-23
- aps-1 (AP complex subunit sigma)
- cogc-3 (Conserved oligomeric Golgi complex subunit 3;Conserved oligomeric Golgi complex subunit 3 C-terminal domain-containing protein)
- copa-1 (Coatomer subunit alpha)
- tomm-20 (Mitochondrial import receptor subunit TOM20 homolog)
- snpn-1 (SNAPIN protein homolog)
- sec-24.1
- imb-2 (Importin N-terminal domain-containing protein)
- chc-1 (putative clathrin heavy chain 1)
- apm-3 (MHD domain-containing protein)
- clic-1 (Clathrin light chain)
- copg-1 (Coatomer subunit gamma;putative coatomer subunit gamma)
- F38A1.8 (SRP54-type proteins GTP-binding domain-containing protein)
- sar-1 (Small COPII coat GTPase SAR1)
- rep-1 (Rab proteins geranylgeranyltransferase component A 1)
- apg-1 (AP-1 complex subunit gamma)
- E03H4.8 (COPA/B second beta-propeller domain-containing protein)
- dpy-23 (AP-2 complex subunit mu)
- imb-1 (Importin N-terminal domain-containing protein)
- sec-61.B
- Y54G2A.18 (Endoplasmic reticulum transmembrane protein)
- unc-10 (Rab-3-interacting molecule unc-10)
- imb-3 (Importin N-terminal domain-containing protein)
- copb-1 (Coatomer subunit beta)
- apd-3 (AP-3 complex subunit delta;AP-3 complex subunit delta domain-containing protein)
- apm-1 (MHD domain-containing protein)
- tsr-1 (Xpo1 domain-containing protein)
- vti-1 (t-SNARE coiled-coil homology domain-containing protein)
- F32B4.2 (Peroxisome biogenesis protein 3-2-like)
- rbf-1 (Rabphilin-1)
- fcho-1 (FCH domain only protein 2)
- tomm-22 (Mitochondrial import receptor subunit TOM22 homolog)
- F26F4.9 (DUF3149 domain-containing protein;Glutaredoxin domain-containing protein)
- xpo-2 (Exportin-2;Exportin-2 C-terminal domain-containing protein)

Genes annotated directly: involved in, IBA (45):
arc-1, arf-5, arf-6, arl-1, arl-5, arl-6, asps-1, C26C6.9, C56E6.2, F54C8.7, glo-1, ifta-2, mig-14, R186.3, rab-1, rab-14, rab-18, rab-19, rab-21, rab-28, rab-5, rab-6.1, rab-6.2, sel-9, sly-1,
spe-39, syx-16, syx-17, tbc-13, tmed-1, tmed-10, tmed-12, tmed-13, tmed-3, tmed-4, unc-18, uncp-18, vps-33.1, vps-33.2, vps-45, warf-1, Y116A8C.10, Y54E10BR.2, Y57G11C.22, Y59A8B.25

Genes annotated directly: involved in, IEA; IBA (10):
R06F6.8, snap-1, syx-2, syx-3, syx-4, syx-5, syx-7, unc-64, vps-26, Y59A8B.8

Further genes annotated to more specific terms (86):
npp-11, hsp-90, F23F1.5, tomm-40, haf-1, npp-14, npp-4, prx-2, vps-22, vps-15, npp-19, vps-35, ccd-5, ima-1, timm-23, npp-1, sand-1, F53A3.7, tram-1, Y69A2AR.16, prx-1, vps-8, prx-14, lonp-2, npp-7,
timm-17B.1, F56B3.11, vps-37, tomm-70, ima-3, npp-15, npp-13, vps-28, Y94A7B.11, dnj-21, F25G6.8, par-5, tin-44, prx-10, sec-62, prx-5, F53B2.5, daf-2, dkf-2, prx-13, npp-5, unc-76, timm-17B.2, daf-18, romo-1,
vps-36, npp-2, F21D5.7, ubql-1, sec-61.A, ego-2, tomm-7, C34C12.8, snap-29, npp-6, scpl-4, stam-1, CD4.11, prx-19, mon-2, C32D5.11, npp-10, daf-28, vps-25, prx-12, F45G2.8, npp-8, F42A6.6, C37C3.12, ran-1,
npp-3, ran-5, prx-6, ran-4, npp-20, xpo-7, ima-2, akir-1, prx-3, F25G6.9, npp-16

GO term: intracellular protein transport
The directed movement of proteins in a cell, including the movement of proteins between specific compartments or structures within a cell, such as organelles of a eukaryotic cell.
Identifier: GO:0006886
Parent terms: is a protein transport; is a intracellular transport; part of intracellular protein localization
Child terms with annotated genes: protein import into nucleus (34); protein export from nucleus (10); protein targeting to vacuole (8); protein transport to vacuole involved in ubiquitin-dependent protein catabolic process via the multivesicular body sorting pathway (6); protein import into peroxisome membrane (2); intracellular protein transmembrane transport (39); protein transport along microtubule (1); neurotransmitter receptor transport, postsynaptic endosome to lysosome (1); endosome to plasma membrane protein transport (1)
